meristem maintenance
Arabidopsis thaliana, Gene Ontology annotations

Any process involved in maintaining the identity, size and shape of a meristem.

Identifier: GO:0010073
Parent terms: is a multicellular organismal process; part of meristem development
Child terms with annotated genes: meristem determinacy (21); maintenance of meristem identity (80); regulation of meristem growth (79)
Aspect: biological process
Evidence codes: IBA biological aspect of ancestor; IEA electronic annotation; IGI genetic interaction; IMP mutant phenotype; ISS sequence or structural similarity; TAS traceable author statement

Genes annotated directly (33):
- AT3G28690 (Protein kinase superfamily protein): acts upstream of or within, IGI with AT3G01300, AT3G28690, AT5G15080 PMID:34935965
- RLP2 (receptor like protein 2): involved in, IMP PMID:19897604
- NDP1 (Tetratricopeptide repeat (TPR)-like superfamily protein): acts upstream of or within, IMP PMID:26072661
- emb2411 (DNA replication helicase): acts upstream of or within, IMP PMID:26951435 | involved in, IMP PMID:26951435
- LUH (LEUNIG-like protein): involved in, IMP PMID:19837869
- AT3G01300 (Protein kinase superfamily protein): acts upstream of or within, IGI with AT3G01300, AT3G28690, AT5G15080 PMID:34935965
- TERT (telomerase reverse transcriptase): acts upstream of or within, IMP PMID:25937286
- RLP12 (receptor like protein 12): involved in, IMP PMID:19897604
- KNAT6 (homeobox protein knotted-1-like 6): acts upstream of or within, IGI with STM PMID:16798887
- PDR2 (phosphate deficiency response 2): acts upstream of or within, IMP PMID:19666499
- AT5G15080 (Protein kinase superfamily protein): acts upstream of or within, IGI with AT3G01300, AT3G28690, AT5G15080 PMID:34935965
- LPR1 (Cupredoxin superfamily protein): acts upstream of or within, IGI with LPR2, ABCG30 PMID:19666499 | involved in, IEA
- LUG (transcriptional corepressor LEUNIG): involved in, IMP PMID:19837869
- PLT2 (Integrase-type DNA-binding superfamily protein): acts upstream of or within, IGI with PLT1 PMID:25937286
- FIP37 (FKBP12 interacting protein 37): acts upstream of or within, IMP PMID:27396363
- AT5G19740 (Peptidase M28 family protein): acts upstream of or within, IGI with AMP1 PMID:25673776 | involved in, IBA
- RPK2 (receptor-like protein kinase 2): acts upstream of or within, IMP PMID:20978082
- AT2G25010 (Aminotransferase-like, plant mobile domain family protein): acts upstream of or within, IGI with AT1G17930 PMID:24635680; IMP PMID:24635680 | involved in, IEA
- ATHB-15 (Homeobox-leucine zipper family protein / lipid-binding START domain-containing protein): acts upstream of or within, TAS PMID:15705957
- AT4G07670 (protease-associated (PA) domain-containing protein): involved in, IBA
- PCN (Transducin family protein / WD-40 repeat family protein): acts upstream of or within, IMP PMID:22158464 | involved in, IEA
- AMP1 (Peptidase M28 family protein): involved in, IBA
- RLP3 (receptor like protein 3): involved in, ISS
- DPA4 (AP2/B3-like transcriptional factor family protein): acts upstream of or within, IMP PMID:22675210
- RLP11 (receptor like protein 11): involved in, ISS
- AT3G51290 (pyridoxal-phosphate-dependent serine hydroxymethyltransferase, putative (DUF632)): acts upstream of or within, IMP PMID:23498857
- LPR2 (Cupredoxin superfamily protein): acts upstream of or within, IGI with LPR1, ABCG30 PMID:19666499 | involved in, IEA
- FEY (NAD(P)-binding Rossmann-fold superfamily protein): acts upstream of or within, IMP PMID:7849756
- MTO2 (Pyridoxal-5'-phosphate-dependent enzyme family protein): involved in, IMP PMID:36278862
- ATH1 (homeobox protein ATH1): acts upstream of or within, IGI with STM, RPL PMID:19175771
- ftsh4 (FTSH protease 4): acts upstream of or within, IMP PMID:27321362
- ZPR3 (binding protein): acts upstream of or within, IGI with ZPR4 PMID:18408069
- AP2 (Integrase-type DNA-binding superfamily protein): acts upstream of or within, IMP PMID:16387832

Genes annotated directly: involved in, IEA (14):
- AT1G17930 (Aminotransferase-like, plant mobile domain family protein)
- AT1G27470 (transducin family protein / WD-40 repeat family protein)
- AT1G32120 (serine/threonine-protein phosphatase 7 long form-like protein)
- AT1G50750 (aminotransferase-like, mobile domain protein)
- AT1G50760 (Aminotransferase-like, plant mobile domain family protein)
- AT1G50770 (Aminotransferase-like, plant mobile domain family protein)
- AT1G50790 (Plant mobile domain protein family)
- AT1G50820 (aminotransferase-like, mobile domain protein)
- AT1G50830 (Aminotransferase-like, plant mobile domain family protein)
- AT1G51538 (Aminotransferase-like, plant mobile domain family protein)
- AT2G04865 (Aminotransferase-like, plant mobile domain family protein)
- AT2G05350 (uncharacterized protein)
- AT4G16050 (Aminotransferase-like, plant mobile domain family protein)
- AT5G18510 (Aminotransferase-like, plant mobile domain family protein)

Further genes annotated to more specific terms (155):
HPY2, RING1A, RAPTOR2, AT2G23950, AT4G26540, WOX5, BRC1, POL, NSN1, ATCHR12, SBT5.4, AT5G44585, RPL, MGP, TED4, CLE17, CLV2, CLE8, SKdZeta, HAT1, RGF6, FAF4, AGL8, RR2, AT5G56040,
TSF, ULT2, ALDH5F1, KOB1, RR18, BAM3, SHA1, AP1, UBP12, CHR23, LSH3, MIF2, AT5G46520, CLE4, RAPTOR1, AT5G45780, RID2, LHW, CLE10, EMF1, FT, CLE13, WOX7, LFY, AT1G34110,
KNU, RGF2, TCP12, RING1B, RR1, PLL3, AT3G02242, UBP13, BOP2, BRX, RPT2b, CLE41, RGF5, ZPR4, AT3G52250, RRG, NUC, ARP5, AT3G24240, MPK6, PLL1, TOP1ALPHA, OBE1, BARD1, CLE45,
SEP4, BIN2, emb2444, RGF9, JMJ14, CLE9, CLE16, SHD, CAK1AT, CLE14, AIL7, RFC3, RR10, CRY1, JKD, OBE2, CLE20, CLE26, ATM1, DCL4, ULT1, CRY2, CLE22, CLV3, CRN,
AGL24, FAF3, RGF8, AT3G63020, AT5G48940, AT5G24740, RALFL8, AT2G12646, ANT, AGL20, CLE11, CRC, CLE19, SARK, CAL, FAF1, TFL1, PUCHI, CCS52A2, TAR2, CLE44, HB-3, RBL, HB51, BAM2,
ETT, RR12, CLE40, AIL5, BLH8, RGF3, CLE18, RPT2a, ARR11, MCM2, NIK3, CLE21, FAF2, TAA1, CLE25, AGL14, MEE22, BAM1, RGF7, TPST, CYP71, AT3G45260, STM, SQN, AIL6,
MAPKKK20, RGF1, GSK1, BOP1, MKK5
